Structure: orbicularis oculi
Species: Mus musculus
Database: Alliance of Genome Resources curated wild-type expression
Identifier: EMAPA:35619
Parent terms: is a skeletal muscle; part of cranial musculature
Aspect: anatomical structure

Genes expressed here (1):
- Pitx2 (paired-like homeodomain transcription factor 2): (TS28, knock-in reporter) PMID:17166778
